Organism: Homo sapiens
Source: Probes & Drugs

Targets (11):
- KDM4E (lysine demethylase 4E): biochemical pActivity 4.5
- RORC (RAR related orphan receptor C): biochemical pActivity 5.38
- PKM (pyruvate kinase M1/2): biochemical pActivity 5.1
- TP53 (tumor protein p53): biochemical pActivity 5.35
- GAA (alpha glucosidase): biochemical pActivity 4.95
- PDLIM7 (PDZ and LIM domain 7): cellular pActivity 5.11
- PHKA2 (phosphorylase kinase regulatory subunit alpha 2): biochemical pActivity 5.35
- NPC1 (NPC intracellular cholesterol transporter 1): biochemical pActivity 6.2
- SMN1 (survival of motor neuron 1, telomeric): biochemical pActivity 5.95
- RAB9A (RAB9A, member RAS oncogene family): biochemical pActivity 5.25
- HSD17B10 (hydroxysteroid 17-beta dehydrogenase 10): biochemical pActivity 4.4

Compound: Luciferase Inhibitor I
